MP_INCREASED_PANCREATIC_ISLET_CELL_APOPTOSIS
Mus musculus, MSigDB 2026.2.Mm, Mammalian Phenotype Ontology

increase in the number of pancreatic islet cells undergoing programmed cell death

Exact source: MP:0014121

Members (14):
- Aldh1b1 (aldehyde dehydrogenase 1 family, member B1)
- Tgfbi (transforming growth factor, beta induced)
- Kcnh6 (potassium voltage-gated channel, subfamily H (eag-related), member 6)
- Bad (BCL2-associated agonist of cell death)
- Cd38 (CD38 antigen)
- Col5a3 (collagen, type V, alpha 3)
- Sec61a1 (SEC61 translocon subunit alpha 1)
- Pdx1 (pancreatic and duodenal homeobox 1)
- Clock (clock circadian regulator)
- Alx3 (aristaless-like homeobox 3)
- Uox (urate oxidase)
- Upk1a (uroplakin 1A)
- Ins2 (insulin II)
- Lepr (leptin receptor)
